# protein-RNA sequence-specific adaptor activity

Organism: Danio rerio
Source: Gene Ontology annotations
Aspect: molecular function
Evidence codes: IBA biological aspect of ancestor

A protein adaptor activity characterized by the capacity to selectively recognize and interact with RNA molecules in a sequence-specific manner. Entities possessing this activity typically exhibit discerning binding preferences for specific nucleotide sequences within RNA molecules, enabling the identification and engagement of distinct RNA motifs or structural elements. This function is integral to various biological processes, including RNA processing, transport, and regulatory mechanisms, contributing to the specificity and precision of cellular RNA-related activities.

Genes annotated directly: enables, IBA (5):
- sb:cb81 (sb:cb81)
- zfp36l1a (ZFP36 like 1 zinc finger CCCH-type a)
- zfp36l2 (ZFP36 like 2 zinc finger CCCH-type)
- zgc:114130 (zgc:114130)
- zgc:162730 (zgc:162730)

Identifier: GO:0160134
Parent terms: is a protein-RNA adaptor activity
